Organism: Homo sapiens
Source: Enrichr library Enrichr Users Contributed Lists 2020
Set type: gene lists contributed by users
Resource: https://maayanlab.cloud/Enrichr

Genes (44):
CSF3 FSCN2 NEAT1 ZEB1-AS1 MN1 LY6G6C DYNLRB2 FTX SNHG3 SOX2-OT SNHG6 MIR155HG MIR22HG MIAT SNHG15 MALAT1 GNAS-AS1 CXCL6 EMX2OS TSPO2 MEG8 SNHG9 OCA2 MIR17HG DANCR
MEG3 MECOM HOTAIRM1 LY6G6F SNHG7 HOXA-AS3 SNHG11 GAS5 DLX6-AS1 XIST KCNQ1OT1 SAMSN1 LY6H ARNT2 WT1-AS TRAM1L1 SNHG5 PVT1 CXCL5

Set: Analysis DE lncrna in thymoma
